ion transport (GO:0006811)
Caenorhabditis elegans, WormEnrichr library Coexpression Predicted GO Biological Process 2018

Set type: genes predicted for the term from their co-expression with genes already linked to it

Genes (200):
aat-5, abts-3, acr-12, acr-15, acr-19, acr-2, acy-1, acy-2, aex-3, aex-6, amt-3, avr-14, bbs-8, bug-1, cab-1, cal-4, cat-1, ccb-1, cdka-1, cdkl-1, ceh-24, cha-1, che-12, cho-1, cka-2,
ckk-1, ckr-2, clip-1, cmk-1, cpna-4, cpna-5, cwp-5, daf-37, dat-1, deg-3, dgk-1, dop-1, dop-2, dop-3, dop-5, dyc-1, dyn-1, eat-4, egl-2, egl-21, egl-23, egl-36, egl-47, egl-8, F10E7.9,
F21D12.3, F43C9.2, F54C9.7, flp-1, flp-11, flp-12, flp-18, flp-7, flp-9, frm-3, gar-1, gar-2, gar-3, gbb-1, gbb-2, gcy-32, gcy-8, glc-3, glr-1, glr-3, glr-5, gnrr-4, gpa-14, gpa-2, gpa-3,
gpa-7, gpcp-1, hif-1, ida-1, inpp-1, irk-1, jnk-1, kcc-2, kcnl-2, kin-1, kin-2, kin-29, klu-1, kvs-1, lad-2, lev-1, lgc-30, lgc-38, lgc-39, lgc-4, lgc-41, lgc-46, lgc-56, lgc-57, lgc-58,
lim-4, lite-1, lron-14, madd-4, marc-5, mec-1, mec-17, mec-18, mec-2, mec-3, mec-4, mec-7, mec-9, mgl-3, mod-1, mps-1, nca-2, ncx-4, nlp-1, nlp-14, nmr-1, npr-16, npr-18, npr-27, npr-28,
npr-3, olrn-1, pde-1, pde-4, pdfr-1, plc-1, ptl-1, qui-1, rab-3, rab-37, rbf-1, rga-6, rgs-3, rimb-1, sad-1, sbt-1, scd-2, ser-2, ser-7, slo-1, slo-2, snet-1, sng-1, snn-1, snt-1,
snt-3, snt-4, snt-7, sol-1, sta-1, sulp-1, syd-1, tag-180, tax-6, tbc-16, tbc-18, tbc-8, tig-2, tmc-1, tom-1, tpa-1, trk-1, trp-1, trp-2, twk-17, twk-29, twk-43, twnk-1, tyra-2, tyra-3,
ubc-17, ubc-21, unc-10, unc-103, unc-104, unc-13, unc-14, unc-17, unc-18, unc-2, unc-25, unc-36, unc-4, unc-41, unc-43, unc-47, unc-49, unc-58, unc-7, unc-77, unc-79, unc-8, unc-80, unc-86, unc-9
